DNMT3B (Homo sapiens): relations recorded in MSigDB transcription factor motif sets

DNMT3B has its expression controlled by LEF1; MAZ; PAX4; SREBF1; TCF3; ZEB1.